Organism: Rattus norvegicus
Source: Gene Ontology annotations
Aspect: cellular component
Evidence codes: IBA biological aspect of ancestor; IDA direct assay; IEA electronic annotation; ISO sequence orthology; ISS sequence or structural similarity; TAS traceable author statement

Genes annotated directly (271):
- Abcc5: located in, IDA PMID:16997484
- Ache: located in, IDA PMID:16052514; ISO
- Actr3: located in, IDA PMID:22319661
- Adcy3: located in, IDA PMID:24970286
- Add1: located in, IDA PMID:20493242
- Agtr2: located in, IDA PMID:14657020
- Ak1: located in, IDA PMID:9648858
- Akap13: located in, IDA PMID:18951085
- Akap5: located in, IDA PMID:15951119
- Akap6: located in, IDA PMID:11296225; IDA (part of cardiac muscle cell; part of cardiac ventricle; part of heart) PMID:12709444; IEA; ISO
- Akr1b1: located in, IDA PMID:8150024
- Aldh1a2: located in, IDA PMID:21138835
- Aldob: located in, IDA PMID:10797566
- Anp32a (acidic nuclear phosphoprotein 32 family member A): is active in, IBA | located in, ISS; ISO
- Anxa2: located in, IDA PMID:14734570
- Apbb1: located in, IDA PMID:10075692
- Arhgap1: located in, IDA PMID:10792618; IEA; ISO
- Armh3: is active in, IEA; ISO
- Asic3: located in, IDA PMID:16234233
- Asl: located in, IDA PMID:15199240
- Atcay: located in, IDA PMID:18628984
- Atn1: located in, IDA PMID:19131340; IEA
- Atp2a1: located in, ISS
- Atp2a2: located in, IDA PMID:20177054
- Atp7a: located in, IDA PMID:17158254; ISO
- Atp7b: located in, IDA PMID:24614235; ISO
- Bag1: located in, IDA PMID:17546604
- Bag5: located in, ISO; ISS PMID:15603737
- Bax: located in, IDA PMID:11299004
- Bcl2: located in, IDA PMID:11299004
- Bptf (bromodomain PHD finger transcription factor): located in, IDA PMID:11640947
- Bspry: located in, IDA PMID:12615066
- Btk: located in, IDA PMID:12220673
- Bysl: located in, IDA PMID:15305856
- Cabp1: located in, IDA PMID:17960496
- Cacna1g: located in, IDA PMID:18759855
- Calr: located in, IDA PMID:20607274; IDA PMID:8600158; IEA; ISO
- Camk2d: located in, IDA PMID:17293490; IDA PMID:18385282
- Cask: located in, IDA PMID:12641734
- Cav1: is active in, IBA | located in, IDA (part of astrocyte) PMID:19931615; ISO
- Cav2: is active in, IBA | located in, ISO; ISS PMID:18081315
- Cbl: located in, IDA PMID:15128873
- Ccl2: located in, IDA PMID:14512159
- Ccn2: located in, IDA PMID:19359517
- Ccng1: located in, IDA PMID:9889295
- Ccr2 (C-C motif chemokine receptor 2): located in, IDA PMID:15978006
- Cd2ap: located in, IDA PMID:15910750
- Cdc20: located in, IDA PMID:19347873
- Cdc25c: located in, IDA PMID:17374997
- Cdc5l: located in, IDA PMID:11694351
- Cdh13: located in, IDA PMID:9506999
- Cdk4: located in, IDA PMID:15161838
- Cdkl5 (cyclin-dependent kinase-like 5): located in, IDA PMID:23671101
- Cdkn1a (cyclin-dependent kinase inhibitor 1A): located in, IDA PMID:24828139
- Cert1: colocalizes with, IEA | located in, ISO
- Clu: located in, IDA PMID:16038898; IEA; ISO
- Cnp (2',3'-cyclic nucleotide 3' phosphodiesterase): located in, IDA PMID:11842207
- Coro1b: located in, IDA (part of vascular associated smooth muscle cell) PMID:22619279; ISO
- Cpd: located in, IDA PMID:15918796
- Cpeb1: located in, IDA PMID:21865454
- Crbn: located in, IDA PMID:16045448
- Csnk1d (casein kinase 1, delta): located in, IDA PMID:12270714; IEA; ISO
- Cst3: located in, IDA PMID:16414118
- Ctnnb1: located in, IDA PMID:20042609; ISS; ISO
- Ctsb: located in, IDA PMID:17218008; ISO
- Ctsj: located in, IDA PMID:17218008
- Cul7: located in, IDA (part of cerebellar granule cell) PMID:21572988; IEA; ISO
- Cx3cl1: located in, IDA PMID:11870871; IDA (part of hippocampal neuron; part of cerebral cortex neuron) PMID:11870871
- Cx3cr1: located in, IDA PMID:11870871; IDA (part of hippocampal neuron) PMID:11870871; IDA PMID:19748551
- Dab2: located in, IDA PMID:21080337
- Dbn1: located in, IDA PMID:22319661
- Ddx4: located in, IDA PMID:24141902; IEA; ISO
- Ddx6: located in, IDA PMID:24141902
- Disc1: located in, IDA PMID:17418909
- Dmd: located in, IDA PMID:11368101
- Dnm1l (dynamin 1-like): located in, IDA (part of hepatocyte) PMID:9472031; IEA; ISO
- Dnm2: located in, IDA PMID:15126636
- Dnm3: located in, IDA PMID:15126636
- Dph1: is active in, IEA; ISO
- Dpm2: located in, IDA PMID:9724629
- Dync1i1: located in, IDA PMID:14985359
- Eif2ak3: located in, IDA PMID:15936177
- Endog: located in, IDA PMID:23006905
- Erbb2: located in, IDA PMID:15800203; IEA
- Esr1: located in, IDA PMID:17928626
- Esr2: located in, IDA PMID:17928626
- Fas: located in, IDA PMID:17518537
- Faslg: located in, IDA PMID:16563377
- Fblim1: located in, IDA PMID:18161049
- Fbxw8: located in, IDA (part of cerebellar granule cell) PMID:21572988; IEA; ISO
- Fgfr1: located in, IDA PMID:10670490
- Fkbp4 (FKBP prolyl isomerase 4): located in, IDA PMID:20796173
- Flna: located in, IDA PMID:20167606; IDA PMID:22872576
- Fmr1: located in, IDA PMID:23831253; ISS; IEA; ISO
- Fus: located in, IDA PMID:15843054
- Fyn: located in, IDA (part of cardiac muscle cell) PMID:27525436
- Gabarap: located in, IDA PMID:15601949
- Gad2: located in, IDA PMID:8132714
- Gc: located in, IDA PMID:19034485
- Gjb2: located in, IDA PMID:11738649
- Gnas: located in, IDA PMID:15297467; ISO
- Gria2: located in, IDA PMID:11466413
- Grip1: located in, IDA PMID:11466413; IDA PMID:15226318
- Grk3: located in, IDA PMID:20837135
- Gsn: located in, IDA PMID:16280379
- Hap1: located in, IDA PMID:10924259
- Hdac1: located in, IDA PMID:20037577
- Heph: located in, IDA PMID:11891802
- Hmbs: located in, IDA PMID:11202056
- Hnrnpl: located in, IDA PMID:18161049
- Hsp90aa1: is active in, IBA | located in, IDA PMID:20796173; IEA; ISO
- Hspa8: located in, IDA PMID:10549657; IEA; ISO
- Ica1: located in, IDA PMID:12682071; IDA PMID:18032668
- Igf2r: located in, IDA PMID:15033478
- Insl3 (insulin-like 3): located in, IDA PMID:16037377
- Itga2: located in, IDA PMID:9388237
- Itga3: located in, IDA PMID:20470260
- Itpr1: located in, IDA PMID:12615969; IEA
- Itpr3: located in, IDA PMID:21550988
- Jag2: located in, IDA PMID:11700865
- Kalrn: located in, IDA PMID:10777487
- Kcna5: located in, IDA PMID:17496801
- Kcnb1: located in, IDA PMID:8978827
- Kcnh1: located in, IDA PMID:18650019
- Kcnma1 (potassium calcium-activated channel subfamily M alpha 1): located in, IDA PMID:10384881
- Kif5b: located in, IDA PMID:14985359
- Krt9: located in, IDA PMID:11071770
- Lamc2: located in, IDA PMID:16409251
- Limk1: located in, IDA PMID:15090620
- Lnpep: located in, IDA PMID:9271094; IEA; ISO
- Lrat: located in, IDA PMID:18544127; IEA
- Ltbp1: located in, IDA PMID:9828223
- Lyn: located in, IDA PMID:10545487; IEA; ISO
- Maf1: located in, IDA PMID:20417281
- Magi2: located in, IDA (part of Purkinje cell) PMID:12589829
- Manf: located in, IDA PMID:19641128
- Map1b: located in, IDA PMID:12410592
- Map2k1: located in, IDA PMID:12876277
- Mapk8ip1: located in, IDA PMID:15816852; IEA
- Mapk8ip3: located in, IDA PMID:21775604; IEA
- Mir18a (microRNA 18a): located in, IDA (part of cardiac muscle cell) PMID:21501375
- Mir19b1: located in, IDA (part of cardiac muscle cell) PMID:21501375
- Mir19b2 (microRNA 19b-2): located in, IDA (part of cardiac muscle cell) PMID:21501375
- Mlc1: located in, IDA PMID:19931615; ISS; IEA; ISO
- Mob4: located in, IDA PMID:11251078
- Mre11: located in, IDA PMID:18212738
- Mtdh: located in, IDA PMID:15383321; ISS; IEA; ISO
- Myo5b: located in, IDA PMID:16338934; IDA PMID:18701652; IDA PMID:25456499
- Myo9b: located in, IDA PMID:9348541; IEA; ISO
- Myrip: located in, IDA PMID:17827149; IEA
- Ncoa3: located in, IDA PMID:16179382
- Ncor1: located in, IDA PMID:19696011
- Nf2: located in, IDA PMID:9858254; ISO
- Nfatc1: located in, IDA PMID:18675800
- Nfkbie: located in, IDA PMID:16277611
- Nme1: located in, IDA PMID:11082283
- Nme2: located in, IDA PMID:11082283
- Nos1: located in, IDA PMID:17027776
- Nos2: located in, IDA PMID:17293490; ISO
- Nox4: located in, IDA (part of cardiac muscle cell) PMID:27525436; IEA; ISO
- Nppa: located in, IDA PMID:16270351
- Nppb: located in, IDA PMID:16270351
- Npy: located in, IDA PMID:17353067
- Ntm: located in, IDA PMID:18627025
- Ntrk2: located in, IDA PMID:21775604; IEA
- Nupr1: located in, ISS; IEA
- Obsl1: located in, ISS (part of cerebellar granule cell); IEA; ISO
- Odc1: located in, IDA PMID:10544213
- Optn: located in, IDA PMID:28776281; IEA; ISO
- Pacs1: located in, IDA PMID:9695949
- Pacsin1: located in, IDA PMID:21725280
- Pam: located in, IDA PMID:8663411
- Pclo: located in, IDA PMID:17156365
- Pcsk1: located in, IDA PMID:9389490
- Pdcd6ip: located in, IDA PMID:14751282
- Pde2a: is active in, IBA | located in, ISS; ISO
- Pde4a: located in, IDA PMID:15242814; ISO
- Pde4b: located in, IDA PMID:15242814
- Pex5l: located in, IDA PMID:11278749
- Pick1: located in, IDA PMID:11466413; IDA PMID:18032668; ISS; IEA; 1 more
- Pla2g2a: located in, IDA PMID:11034413
- Pla2g4a: located in, IDA PMID:15486059
- Pla2g5: located in, IDA PMID:11341961
- Plec: is active in, IBA | located in, IDA PMID:8686756
- Pparg: located in, IDA PMID:15774612
- Ppm1f: located in, IDA PMID:10348902
- Ppp1r13b: located in, IDA PMID:23365256
- Prex1: located in, IDA PMID:18697831
- Prkaca: located in, IDA PMID:18550536; ISO
- Prkacb: located in, IDA PMID:18550536
- Prkar2a: located in, IDA PMID:18550536
- Prkar2b: located in, IDA PMID:18550536
- Prkca: located in, IDA PMID:11864993
- Prkcg: located in, IDA PMID:12471040; IEA
- Prkcz: located in, IDA PMID:16525020
- Prkd1: located in, IDA PMID:15652511; IDA PMID:16648482
- Prkn: located in, IDA PMID:12925569; IEA; ISO
- Procr: located in, IDA PMID:27771530
- Psmc3: located in, IDA PMID:11032911
- Ptger2 (prostaglandin E receptor 2): located in, IDA PMID:19524109
- Ptges: located in, IDA PMID:15284079; IEA
- Ptges3: located in, IDA PMID:20796173
- Ptk2b: located in, IDA PMID:16945503; IEA; ISO
- Ptn (pleiotrophin): located in, IDA PMID:16226713
- Rab10: located in, IDA PMID:7688123; IEA; ISO
- Rab14: located in, IDA PMID:15004230
- Rab2a (RAB2A, member RAS oncogene family): located in, IDA PMID:27191843
- Rab38: located in, IDA PMID:17043139
- Rab3ip: located in, IDA PMID:22445341
- Rab40c: located in, IDA PMID:15160388
- Rab5a: located in, IDA PMID:12703553
- Rab5al1: located in, IDA PMID:12703553
- Rab8b: located in, IDA PMID:11278749
- Rad50: located in, IDA PMID:18212738
- Rap1a: located in, IDA PMID:17724123; IDA PMID:17822405; ISS; IEA; 1 more
- Rapgef1: located in, IDA PMID:18832707
- Rapgef3: located in, IDA PMID:22056318
- Rara: located in, IDA PMID:12193579
- Rasd1: located in, IDA PMID:18922798; IEA
- Reg1a: located in, IDA PMID:22158612
- Rps6kb1: located in, IDA PMID:16710051
- Ryr1: located in, IDA PMID:24692174
- Ryr3: located in, IDA PMID:20177054; IDA PMID:24692174
- Scpep1: located in, IDA PMID:11447226
- Septin2: located in, IDA PMID:12544826
- Serpinf1: located in, IDA PMID:10411342
- Sgk1: located in, IDA PMID:10066787
- Slc2a4: is active in, IBA | located in, IDA PMID:12388133; IDA PMID:20868366; IDA PMID:9271094; IEA; 1 more
- Slc30a7 (solute carrier family 30 member 7): located in, TAS PMID:17720550; ISO
- Slc34a1: located in, IDA PMID:10449440
- Slc9a1: located in, IDA PMID:20868366
- Sncg (synuclein, gamma): located in, IDA PMID:18728752; IEA
- Snx5: located in, ISO | part of, IEA
- Spata32: is active in, IBA | located in, IDA PMID:18621766
- Spp1: located in, IDA PMID:12162503
- Sptbn2: located in, IDA PMID:12411436
- Srd5a1: located in, IDA PMID:7553073
- St8sia2: located in, IDA PMID:14635225
- Stmn3: located in, IDA PMID:16038898
- Stxbp1: located in, IDA PMID:15869823
- Syne1: located in, IDA PMID:15652351
- Syne2: is active in, IBA
- Synj1: is active in, IBA | located in, ISS; IEA
- Synj2: is active in, IBA
- Syt11 (synaptotagmin 11): located in, IDA PMID:12925569
- Tesk1: located in, IDA PMID:22302232; IEA
- Tfrc: located in, IEA; ISO | part of, IEA
- Tg: located in, IDA PMID:3305703
- Tmem184a: located in, ISS; IEA
- Tnfrsf1b: located in, IDA PMID:20715153
- Tollip: located in, IDA PMID:19198660
- Tppp3: colocalizes with, IEA | located in, ISO
- Tra2b: located in, IDA PMID:24098751
- Trak1 (trafficking kinesin protein 1): located in, IDA PMID:25653102
- Trappc12: colocalizes with, IEA | located in, ISO
- Trpc7: located in, IDA PMID:18452405
- Tsc1: located in, IDA (part of hippocampal pyramidal neuron) PMID:23435171
- Tsc2: located in, IDA PMID:14559897; ISO
- Vamp7: located in, IDA PMID:19745841; IEA; ISO
- Vdr: located in, IDA PMID:9220147
- Vim: located in, IDA PMID:21915674
- Vldlr: located in, IDA PMID:19233325
- Vps50: located in, IDA PMID:27191843
- Vti1a: located in, IDA (part of neuronal cell body; part of hippocampal neuron) PMID:10908612
- Vwf: located in, IDA PMID:8589339
- Wdr44: located in, IDA PMID:10464283; IEA
- Whrn: located in, IDA PMID:12641734
- Xiap: located in, IDA PMID:17514421; IDA PMID:18485100
- Xpc: located in, IDA PMID:24930134
- Ybx1: located in, IDA PMID:16002047
- Ywhaz: located in, IDA PMID:12615066

Genes annotated directly: located in, IEA (106):
- Ndrg2 (NDRG family member 2)
- Ccnf (cyclin F)
- Upf2 (UPF2, regulator of nonsense mediated mRNA decay)
- Emp2 (epithelial membrane protein 2)
- Unc45a (unc-45 myosin chaperone A)
- Exoc8 (exocyst complex component 8)
- Arf5 (ARF GTPase 5)
- Pdcl3 (phosducin-like 3)
- Ccar1 (cell division cycle and apoptosis regulator 1)
- Ptgds (prostaglandin D2 synthase)
- Ptov1 (PTOV1, extended AT-hook containing adaptor protein)
- Eml1 (EMAP like 1)
- Plekhg5 (pleckstrin homology and RhoGEF domain containing G5)
- Snap47 (synaptosome associated protein 47)
- Fam168b (family with sequence similarity 168, member B)
- Traf4 (Tnf receptor associated factor 4)
- Slc2a12 (solute carrier family 2 member 12)
- Ptk2 (protein tyrosine kinase 2)
- Malt1 (MALT1 paracaspase)
- Pld1 (phospholipase D1)
- Ubqln4 (ubiquilin 4)
- Tsnax (translin-associated factor X)
- Pak2 (p21 (RAC1) activated kinase 2)
- Scn5a (sodium voltage-gated channel alpha subunit 5)
- Brsk2 (BR serine/threonine kinase 2)
- Exoc6 (exocyst complex component 6)
- Arfgef2 (ARF guanine nucleotide exchange factor 2)
- Mrfap1 (Morf4 family associated protein 1)
- Plvap (plasmalemma vesicle associated protein)
- Ythdc2 (YTH N6-methyladenosine RNA binding protein C2)
- Haus8l2 (HAUS augmin-like complex, subunit 8 like 2)
- Casc3 (CASC3 exon junction complex subunit)
- Plce1 (phospholipase C, epsilon 1)
- Mtmr6 (myotubularin related protein 6)
- Exoc1 (exocyst complex component 1)
- Nmral1 (NmrA like redox sensor 1)
- Ldc1 (leucine decarboxylase 1)
- Bri3 (brain protein I3)
- Klhl20 (kelch-like family member 20)
- Rab1b (RAB1B, member RAS oncogene family)
- Exoc3 (exocyst complex component 3)
- AC105531.1
- Relt (RELT, TNF receptor)
- LOC100363428 (PCNA-associated factor-like)
- Limk2 (LIM domain kinase 2)
- Sh3rf1 (SH3 domain containing ring finger 1)
- Usp20 (ubiquitin specific peptidase 20)
- Cdk7 (cyclin-dependent kinase 7)
- Pde9a (phosphodiesterase 9A)
- Zpr1 (ZPR1 zinc finger)
- Srfbp1 (serum response factor binding protein 1)
- Mobp (myelin-associated oligodendrocyte basic protein)
- Sipa1 (signal-induced proliferation-associated 1)
- Kat5 (lysine acetyltransferase 5)
- Chi3l1 (chitinase 3 like 1)
- Rasgrp3 (RAS guanyl releasing protein 3)
- Cabp7 (calcium binding protein 7)
- Apba1 (amyloid beta precursor protein binding family A member 1)
- Zftraf1 (zinc finger TRAF-type and ring finger containing 1)
- Eif4h (eukaryotic translation initiation factor 4H)
- Dnaja1 (DnaJ heat shock protein family (Hsp40) member A1)
- Mtmr9 (myotubularin related protein 9)
- Cmya5 (cardiomyopathy associated 5)
- Cts7 (cathepsin 7)
- Krt18 (keratin 18)
- Ndor1 (NADPH dependent diflavin oxidoreductase 1)
- Cyld (CYLD lysine 63 deubiquitinase)
- Ogfr (opioid growth factor receptor)
- Ifitm3 (interferon induced transmembrane protein 3)
- Nat8f3 (N-acetyltransferase 8 (GCN5-related) family member 3)
- Tarbp2 (Tarbp2 subunit of RISC loading complex)
- Aifm1 (apoptosis inducing factor, mitochondria associated 1)
- Eif3g (eukaryotic translation initiation factor 3, subunit G)
- Trappc2l (trafficking protein particle complex subunit 2L)
- Rasip1 (Ras interacting protein 1)
- Kif1a (kinesin family member 1A)
- Cts7l1 (cathepsin 7 like 1)
- Map3k4 (mitogen activated protein kinase kinase kinase 4)
- Stk33 (serine/threonine kinase 33)
- Stk16 (serine/threonine kinase 16)
- Mtpn (myotrophin)
- Traip (TRAF-interacting protein)
- Sorbs2 (sorbin and SH3 domain containing 2)
- Plcz1 (phospholipase C, zeta 1)
- Igf2bp1 (insulin-like growth factor 2 mRNA binding protein 1)
- Caln1 (calneuron 1)
- Tamalin (trafficking regulator and scaffold protein tamalin)
- Rab29 (RAB29, member RAS oncogene family)
- Arhgap10 (Rho GTPase activating protein 10)
- Neurl1 (neuralized E3 ubiquitin protein ligase 1)
- Gak (cyclin G associated kinase)
- Pkn3 (protein kinase N3)
- Mapkap1 (MAPK associated protein 1)
- Kif5a (kinesin family member 5A)
- Prkra (protein activator of interferon induced protein kinase EIF2AK2)
- Arf3 (ARF GTPase 3)
- Trim37 (tripartite motif-containing 37)
- Mgat1 (alpha-1,3-mannosyl-glycoprotein 2-beta-N-acetylglucosaminyltransferase)
- Trappc2b (trafficking protein particle complex 2B)
- Pstpip1 (proline-serine-threonine phosphatase-interacting protein 1)
- Synrg (synergin, gamma)
- Unc45b (unc-45 myosin chaperone B)
- Ncs1 (neuronal calcium sensor 1)
- Serbp1 (Serpine1 mRNA binding protein 1)
- Fmn2 (formin 2)
- Prkcd (protein kinase C, delta)

Genes annotated directly: located in, IEA; ISO (157):
Abca1 Abl1 Aggf1 Amfr Ankrd13a Ankrd13b Ankrd13c Ankrd13d Ap1g1 Apba3 Apc2 Aplp1 App Arfgef1 Aspscr1 Atp2c2 Avpr2 Bank1 Bub1b Calcoco2 Capn6 Ccdc42 Ccnt2 Cdh1 Cdk5r1
Cerkl Cideb Cldn19 Cntrl Cops3 Cops5 Cops8 Ctif Ctla4 Dcps Depdc5 Dgat2 Dmtn Dnajb6 Egfr Epg5 Epn3 Fat1 Fbxl5 Fer1l6 Flrt1 Galnt1 Galnt2 Galnt6 Gbp2
Gdpd3 Golga1 Gsdma Hectd3 Hhatl Hif1an Hip1r Inf2 Inhba Inpp5k Kif20b Kirrel1 Lcp1 Lmtk2 M6pr Magee1 Mcm3 Mex3d Mlph Mmd2 Mvp Mx1 Mxd3 Myo6 Nhlrc1
Nlrc3 Npc1 Osbp Pafah1b1 Patj Pcsk9 Pdcd6 Pdlim4 Per2 Phex Pink1 Pkhd1 Pkp1 Pkp4 Plaat3 Ppib Ppp1r16b Prdx6 Psmf1 Pum2 Rab11fip4 Rab15 Rab24 Rab40b Rac3
Rad51 Rad51c Rangap1 Rbm4 Rd3 Rep15 Rhbdd2 Rnf41 Rsbn1 S100a14 S100b Sec16a Sec23a Sec23b Sez6 Slc17a3 Slc2a10 Snap25 Snca Snf8 Spag9 Spast Spink5 Srcap Stc2
Sting1 Stmn2 Stx16 Stx6 Syap1 Syt4 Syt5 Taf8 Thbs3 Tmem100 Tmem134 Tnfsf12 Tnfsf13b Tnks2 Trappc2 Trarg1 Trmt112 Tspan1 Twf2 Tyr Usp2 Usp33 Vamp5 Vcp Vps35
Vps52 Vps53 Vti1b Wrnip1 Xrcc3 Ywhab Zfyve1

Genes annotated directly: located in, ISS; IEA; ISO (44):
Aanat Actn4 Adcy10 Alox5 Atxn10 Azin2 Bcl10 Cdk5rap2 Cdkn3 Cib1 Dcun1d3 Eif2ak2 Fignl1 Gdpd1 Ggps1 Gnb2 Gper1 Hmgcll1 Inhbb Kcns1 Kcns2 Klhl7 Mt3 Noct Oas2
Opn1sw Pclaf Plscr1 Prkce Prr7 Ptprm Rack1 Rapgef2 Septin12 Sirt2 Slc39a9 Slc8a3 Snapin Src Stbd1 Stx4 Th Tppp Vcl

Genes annotated directly: located in, ISO (186):
Lamb1, Ca4, Olfm4, Abcd1, Stk26, Nrbp1, Pikfyve, Nherf1, Vps33a, Sec31a, Dst, Tgm2, Golga2, Rps6, Map6, Twf1, Cripto, Myc, Msn, Stx8, Tf, Hfe, Cep43, Ccdc78, Tpd52,
Myo1b, Cln5, Ighmbp2, Tmem192, Plcg2, Itm2c, Ece1, Ttbk1, Fxr1, Aif1, Hdac6, Hcn4, Snx1, Apc, Nanos2, Prdx5, Stx7, Slc39a12, Tnik, Mael, Ptch1, Epha5, Ccdc38, Lmna, Atxn2,
Vamp8, Lims1, Hmgb2l2, Dab1, Enpp3, Septin14, Hmox1, Eif4a1, Mapre3, Rab3c, Lman2, Kcnh2, Bicd1, Lamp2, Park7, Tlr4, Mir214, Axin1, Picalm, Eif4a2, Aurka, Ybx3, Ubr5, Kcna3, Slc5a3,
Rab4a, Anxa6, Sh3gl2, S100a13, Vps33b, Atp6v0a2, Tgfa, Adgrb1, Sele, Asgr2, Ofcc1, Cyb5r4, Ezr, Stat4, Stat1, Flot2, Pik3r1, Dgki, Dicer1, Nanos1, Map2k2, Laptm5, Traf6, Dctn3, Ankrd1,
Fzd5, Acsl3, Fzd9, Vps54, Fgfr3, Cyfip1, Csf1, Vamp2, Chodl, Dlg1, Jcad, Itgb1bp1, Mospd1, Clic1, Atraid, Slc11a2, Sec23ip, Ndrg1, Septin9, Rab34, Pmp22, Ucma, Bud23, Taf10, Ptpn22,
Cdk2ap1, Stom, Uso1, Sort1, Galnt4, Vps4a, Rab4b, Tlk2, Rab3a, Atp9a, Gbp5, Hsf1, Slirp, Mlf1, Gbp4, Adgrv1, Aqp2, P2rx4, Slc5a1, Tek, Taok1, Rab3b, Ros1, Vamp3, Vapa,
Mad2l1, Traf7, Anxa4, Itgb1, Fbxw7, Galnt3, Slc39a13, Atp6v0a1, Uaca, Akap4, Clic4, Pkn2, Syp, Daam1, Nicol1, Dnajb2, Lgmn, Rtraf, Sprr3, Nedd4, Tpd52l1, Map1s, Chga, Atp9b, Ndfip2,
Wwc1, Ank2, Zfp105, Atg7, Cyfip2, Gsk3b, Scel, Rab11a, Lamp3, Ggn, Lamp1

Genes annotated directly: is active in, IBA | located in, ISO (6):
- Cobl (cordon-bleu WH2 repeat protein)
- Ehd3 (EH-domain containing 3)
- Hsp90ab1 (heat shock protein 90 alpha family class B member 1)
- Myo16 (myosin XVI)
- Nanos3 (nanos C2HC-type zinc finger 3)
- Tp53bp2 (tumor protein p53 binding protein, 2)

Genes annotated directly: is active in, ISO (4):
- Dph2 (diphthamide biosynthesis 2)
- Gad1 (glutamate decarboxylase 1)
- Hps1 (HPS1, biogenesis of lysosomal organelles complex 3 subunit 1)
- Ube2i (ubiquitin-conjugating enzyme E2I)

Genes annotated directly: is active in, IBA | located in, IEA; ISO (14):
S100a4, Spmip6, Ehd2, Hcrt, Rasef, Cherp, Rnf207, Ehd4, Mtmr14, Hsp90b1, Ndfip1, Ehd1, Alox12b, S100a6

Genes annotated directly: located in, ISS; ISO (23):
- Eif4e (eukaryotic translation initiation factor 4E)
- Cd34 (CD34 molecule)
- Bdnf (brain-derived neurotrophic factor)
- Slk (STE20-like kinase)
- Faf1 (Fas associated factor 1)
- Set (Set nuclear proto-oncogene)
- Hmgb2l1 (high mobility group box 2-like 1)
- Setsip (SET like protein)
- Apex1 (apurinic/apyrimidinic endodeoxyribonuclease 1)
- Angel1 (angel homolog 1)
- Hspa1b (heat shock protein family A (Hsp70) member 1B)
- Apod (apolipoprotein D)
- Gtpbp4 (GTP binding protein 4)
- Shtn1 (shootin 1)
- Nell1 (neural EGFL like 1)
- Nxt2 (nuclear transport factor 2-like export factor 2)
- Tpd52l2 (TPD52 like 2)
- Ubqln1 (ubiquilin 1)
- Hmgb2 (high mobility group box 2)
- Hyal2 (hyaluronidase 2)
- Lrpprc (leucine-rich pentatricopeptide repeat containing)
- Htt (huntingtin)
- Hspa1a (heat shock protein family A (Hsp70) member 1A)

Further genes annotated to more specific terms (36):
- Actl7a (actin-like 7a)
- Actl9 (actin-like 9)
- Actl9b (actin-like 9b)
- Actrt1 (actin-related protein T1)
- Actrt2 (actin-related protein T2)
- Actrt3 (actin-related protein T3)
- Adam10 (ADAM metallopeptidase domain 10)
- Bcap31 (B-cell receptor-associated protein 31)
- Capn2 (calpain 2)
- Capza3 (capping actin protein of muscle Z-line subunit alpha 3)
- Capzb (capping actin protein of muscle Z-line subunit beta)
- Ccin (calicin)
- Cisd2 (CDGSH iron sulfur domain 2)
- Creb3l2 (cAMP responsive element binding protein 3-like 2)
- Cyba (cytochrome b-245 alpha chain)
- Cybb (cytochrome b-245 beta chain)
- Cylc1 (cylicin 1)
- Cylc2 (cylicin 2)
- Dbi (diazepam binding inhibitor, acyl-CoA binding protein)
- Fabp9 (fatty acid binding protein 9)
- Fndc8 (fibronectin type III domain containing 8)
- Gdpd5 (glycerophosphodiester phosphodiesterase domain containing 5)
- Gsto2 (glutathione S-transferase omega 2)
- H2bl1 (H2B.L histone variant 1)
- Kcnd2 (potassium voltage-gated channel subfamily D member 2)
- Kcnd3 (potassium voltage-gated channel subfamily D member 3)
- Mogat2 (monoacylglycerol O-acyltransferase 2)
- Mogat3 (monoacylglycerol O-acyltransferase 3)
- Osbpl1a (oxysterol binding protein-like 1A)
- Osbpl3 (oxysterol binding protein-like 3)
- Osbpl6 (oxysterol binding protein-like 6)
- Osbpl7 (oxysterol binding protein-like 7)
- Ranbp2 (RAN binding protein 2)
- Syt6 (synaptotagmin 6)
- Trim13 (tripartite motif-containing 13)
- Wbp2nl (WBP2 N-terminal like)

GO term: perinuclear region of cytoplasm
Cytoplasm situated near, or occurring around, the nucleus.
Identifier: GO:0048471
Parent terms: is a cellular anatomical structure; part of cytoplasm
Child terms with annotated genes: perinuclear theca (16); perinuclear endoplasmic reticulum (28); cytoplasmic periphery of the nuclear pore complex (2)
